Organism: Danio rerio
Source: FishEnrichr library Anatomy GeneRIF Predicted zscore
Set type: genes predicted for the term from their co-expression with genes already linked to it

Genes (49):
meis1b, epha4a, gli1, itgb1a, fgfr2, hmcn2, frem3, mdka, gli2b, boc, cav1, ptch2, col4a5, fzd2, lama5, col12a1a, gli2a, plxnb2a.1, notch3, znf503, net1, cdon, mmp15b, dusp6, zbtb16a,
sulf1, lamb1a, cdh2, enc3, frem1b, fras1, cemip2, yap1, fgfr1a, ntn2, tfap2a, fbn3, sparc, angptl2b, myh9a, tfap2c, sox9a, col4a6, sec31a, crabp2a, wnt5b, tp63, greb1, myh10

Gene list: renal glomerulus
